# MP:0005554 decreased circulating creatinine level

Organism: Mus musculus
Source: Enrichr library MGI Mammalian Phenotype 2017
Set type: genes associated with a phenotype

Genes (45):
Adora3 Angel1 Bach2 Bmp10 Bphl Bsnd Casq1 Ccr2 Cd44 Cog2 Cth Cxcr3 Cit Dnase1 Dusp3 Exoc3l2 Gba2 Il1r1 Map2k7 Mep1b Myo10 Papln Parp1 Pawr Pbx3
Pik3cb Pik3r2 Pls3 Rnf10 Slc12a1 Slc16a2 Slc34a2 Slc4a5 Smad3 St6galnac2 Syk Tnfrsf1b Trap1 Ttc39b Ucp1 Usp21 Usp38 Wdr83 Zfp207 ZNF205
